# PMC9170756-mmc6.xlsx-all Differential proteins-Table S3 The JUN-targeted Responders To FFA Treatments JUN

Organism: Homo sapiens
Source: Enrichr library Rummagene transcription factors
Set type: gene sets mined from supplementary tables of open-access papers
Resource: https://rummagene.com/

Genes (175):
AAK1 ABITRAM ACOX3 ACSL1 ACSL5 ACVR1 AGTRAP ALDH1B1 ANKRD17 ANKRD40 APOB ARG2 ARSB ATG7 CCDC47 CCL20 CDIPT CDK12 CHAF1A CHCHD5 CHD2 CHEK2 CLPB CLU CMTR1
CNN3 COQ10B COQ7 COTL1 COX18 COX4I1 CRLS1 CTH CYCS DAAM1 DCUN1D5 DDX10 DDX28 DDX3Y DNTTIP1 DPCD DPH3 DPH3P1 ELOVL5 EMC8 ENSA EPHA2 ERLIN2 ETFDH FAM107B
FAM177A1 FRA10AC1 GBA1 GBE1 GHITM GLA GLO1 GLUD1 GLUD2 GMDS GRSF1 HINT2 HINT3 HNMT HPD HSCB IBA57 ID1 IFRD1 IGSF8 IRF2BPL JUN LAPTM4B LGR5 LMF2
LRRC8A LTN1 LUC7L2 LUZP1 LYRM1 MAFF MBIP MED29 METAP1D METTL1 MGME1 MICALL1 MIDEAS MIMS1 MMGT1 MRPL1 MRPL15 MRPL4 MRPL55 MRPS15 MRPS30 MRPS31 MTRF1 MTRF1L MTTP
MYADM MYDGF NARS2 NAT10 NELFA NEU1 NGDN NINJ1 NSUN4 OCIAD1 OGFOD1 OPA3 OSGEPL1 PCGF5 PCNP PFAS PGS1 PLCD3 PLD3 PLEKHB2 PNPLA2 PPA1 PPIL3 PPP1R2 PPP1R2B
PPP1R2P1 PRRC2A PTCD3 PTRH1 PUM3 PYCR1 RAB30 RALB RCL1 RFC1 RPN2 RRAS RTN4 SAA4 SCYL2 SDR39U1 SEC23B SLC33A1 SLC3A2 SLC7A11 SLC7A6 SMIM20 SNX5 SPTLC3 STAT6
STEEP1 SUPV3L1 TGFBR2 THADA TIMM44 TIPRL TMEM259 TNFRSF19 TP53RK UBE2B UBE2H VTN WARS2 WDR4 XPNPEP3 YME1L1 ZBTB10 ZBTB21 ZFAND2B ZNF217 ZNF362 ZNF512 ZNF512B ZNF593 ZNHIT2

Study: PMC9170756
